# Paraneoplastic Syndromes

Organism: Homo sapiens
Source: Rat Genome Database disease ontology annotations
Evidence codes: EXP inferred from experiment

In patients with neoplastic diseases a wide variety of clinical pictures which are indirect and usually remote effects produced by tumor cell metabolites or other products.

Genes annotated directly (1):
- EPO (erythropoietin): EXP from CTD PMID:10713657

Further genes annotated to more specific terms (28):
VPS37A, AQP4, MBP, MOG, HSPA8, CHRM1, NDUFA8, GFAP, ALB, MMP9, CHIT1, HLA-DQB1, EGF, SCNN1B, IL21, CD59, CACNA1B, CHIA, NEFL, IL6, POMC, S100B, HLA-DRB1, IL32, CHI3L1,
IGF1R, CACNA1A, NEFH

Identifier: DOID:9007199
Synonyms: Paraneoplastic Syndrome
Parent terms: is a disease of cellular proliferation; is a syndrome
Child terms with annotated genes: Nervous System Paraneoplastic Syndromes (24); Ocular Paraneoplastic Syndromes (1); Paraneoplastic Endocrine Syndromes (4)
